GO term: mitochondrial endopeptidase Clp complex
Species: Canis lupus familiaris
Database: Gene Ontology annotations
Description: A Clp endopeptidase complex located in the mitochondrion.
Identifier: GO:0009841
Parent terms: is a endopeptidase Clp complex; is a mitochondrial protein-containing complex; part of mitochondrial matrix
Aspect: cellular component
Evidence codes: IEA electronic annotation

Genes annotated directly (1):
- CLPX (caseinolytic mitochondrial matrix peptidase chaperone subunit X): part of, IEA
